# amelogenesis imperfecta hypomaturation type 2A2

Organism: Danio rerio
Source: Alliance of Genome Resources disease annotations
Evidence codes: IEA electronic annotation

An amelogenesis imperfecta that has material basis in homozygous mutation in the matrix metalloproteinase-20 gene (MMP20).

Associated genes (2):
- mmp20a (matrix metallopeptidase 20a (enamelysin)): implicated via orthology, IEA based on MMP20 (Hsa), Mmp20 (Mmu)
- mmp20b (matrix metallopeptidase 20b (enamelysin)): implicated via orthology, IEA based on MMP20 (Hsa), Mmp20 (Mmu)

Identifier: DOID:0110060
Synonyms: AI2A2; amelogenesis imperfecta hypomaturation type IIA2; amelogenesis imperfecta, pigmented hypomaturation type, 2; amelogenesis imperfecta type IIA2
Parent terms: is a autosomal recessive disease; is a Amelogenesis Imperfecta Hypomaturation Type
